Transcription factor: DLX2 (distal-less homeobox 2)
Species: Homo sapiens
Database: ChEA3 tissue library, circulatory
Content: genes co-expressed with the factor in samples of this tissue

Co-expressed genes (300):
DLX1 CYP27B1 TNF F8A1 MT1M RIPK4 SLC39A4 NBEAP3 TFR2 CTAGE8 POU5F1 GPRC5C KRT17 IL36G CTAGE4 ELOVL7 MRPL36 EGR4 ORMDL2 ID1 EBI3 ZIC2 DHDH AUNIP CHCHD6
SLC48A1 S100A3 SPATA33 DBNDD2 HMSD DDX27 NDUFB4P11 LAGE3 NOTUM SERTAD1 DLK2 DSCC1 MRPS33 C16orf46 RBM11 SDHB AP1M2 S100A2 PPIF MT1JP MRPS24 UGT2B7 NUDT1 FBXO2 MNX1
PAX2 IFNGR2 C1QL1 SLC31A2 SPDEF UCN2 MATN4 KREMEN2 RASGEF1C PSMG3 MT1XP1 LARGE2 SLC25A33 C1QL4 KRT16 CD70 TINAG TM4SF19 NMB TP73 STRA13 BEGAIN PKP3 NETO1 KIRREL2
MT1F FAM81A LRRN4 TERT CA10 ZBED10P MT1P3 LSR CAPSL KRT8 METTL1 VSTM1 NOP16 B4GALNT1 CNFN CATSPERZ PRSS16 ACOT4 VMO1 CSPG5 LRTM2 USP43 NSUN5 KIAA0319 RHEBL1
MANEAL RPP21 KRT32 HSD17B10 ZBED2 SEPTIN14P12 PDZK1IP1 ALKBH2 IL22RA1 NCOR1P1 TRAPPC2L FBXL16 NFS1 NEUROG2 KHDC1L INSM2 RARRES2P6 LY6K CCNO CCDC73 SPINT2 TIMM50 KCTD14 ATP6V0B LITAF
ZNF593 RPA3 PDZD4 MAD2L2 EBP HOXD11 ARHGEF16 OTX1 LIN7B FAM241B CCDC34 H2AB3 CLCF1 GJB3 MREG E2F2 SYP HUS1B BOLA3 TRMT6 ADGRB1 CDRT15P10 PPP2R2C NXT1 AC007325.4
PHF21B GALNT14 CLPSL2 PROC CKLF ITGAE BRSK2 HENMT1 ZBTB2 PRSS22 KISS1R TRIML1 PRR5-ARHGAP8 CDK5RAP1 MT1E GPR3 CRYBG2 RP11-848P1.7 LHX1 TUSC1 BCL7B TMEM191B RBBP8 SMCO4 CDC42BPG
BCL2L12 BAIAP2L1 TMEM52 SDC4 CFAP144 IRX2-DT NPFF BRIX1 NTAQ1 CATSPERQ CHTOP CFAP90 SACK1H RAP1GAP SERPINA6 RHOF CLDN9 HES6 NFKBIB DLL3 PKMYT1 MTG2 PRKCZ CEP15 SLC25A26
HSBP1L1 PDF PDRG1 TXNL4B EAF2 SGF29 MT1X IRX5 RP13-726E6.2 OR2AT1P CYP4F29P FAM43B GAD1 MRPL20 MRPL27 TRIM36 GREP1 S100A6 MT2A RP4-800M22.1 ASIP RP11-501C14.7 GSS CISD2 NMD3P1
UBE2S CES1P2 TIMM10 MAP7 TENT4A SDF2L1 ATOH7 IFT25 E2F1 ENO1 KRTAP2-4 KIF2C NELFCD RP11-109N23.6 HNF1B RBFA PIM2 PLEKHG4B RP1-34B20.4 SYNGR4 ZNF602P NDUFS3 ITPKA FAAP24 GALNT9
PSMD9 APOBEC3B TMEM89 HMCES PADI1 QPRT CITED4 PRDX1 MAPK8IP2 CFAP73 SLC26A10P MCIDAS RAB19 TFAP2C ABHD11 TMEM160 ACOT1 TAF12 WFDC2 ITPA GRIN2C GPR156 MYBL2 C15orf61 RTN4R
RECQL4 TMEM147 CTNNBL1 SLCO4A1 TRAIP ADM5 ELFN1 SMKR1 CDK5R2 MUSTN1 TM4SF19-DYNLT2B FAM209A COPRS DCDC2 PQBP1 CDT1 UXT SYNGR3 TGFA HAUS8 RIMS3 CAMSAP3 HDHD3 OVOL2 PSMC3IP
